# T-Cell Cytotoxic Mediated Cell Death

Organism: Homo sapiens
Source: Enrichr library Elsevier Pathway Collection
Set type: genes taking part in a curated pathway
Resource: http://www.transgene.ru/disease-pathways/

Genes (48):
PARP1, TNFRSF10B, CD2, APEX1, PRKDC, LTA, NUMA1, IFNGR2, CASP2, DFFB, CD8A, GZMA, TNFRSF1A, CASP1, NME1, CYCS, TRADD, CD58, JAK1, FAS, CASP3, TNFRSF10A, FADD, IFNGR1, CASP6,
BID, FASLG, STAT1, DFFA, ICAM1, PRF1, CASP8, CRADD, SET, CASP10, CASP9, BAX, JAK2, GZMB, LMNB1, IRF1, CASP7, TNFSF10, TOP2B, ITGAL, IFNG, HMGB2, RIPK1
